# HP_TOE_CLINODACTYLY

Organism: Homo sapiens
Source: MSigDB 2026.2.Hs, Human Phenotype Ontology

Toe clinodactyly. Bending or curvature of a toe in the tibial direction (i.e., towards the big toe). [https://orcid.org/0000-0002-0736-9199]

Members (35):
ALG3, ATP2B1, BCL11A, CKAP2L, COG8, DACT1, DLEC1, ERBB2, EZH2, FAAP100, FAM177A1, FLI1, FLNA, FRA10AC1, HEPHL1, HNRNPR, KCNJ2, KCNJ5, NOG, PIGH, RAB3GAP2, REL, RFX7, RNF6, RPL17,
RSPRY1, SALL1, SATB2, TAF4, TGFBR2, TSHZ3, WWOX, XPO1, XYLT1, ZRSR2

Exact source: HP:0001863
